# Lisch epithelial corneal dystrophy

Organism: Homo sapiens
Source: Rat Genome Database disease ontology annotations
Evidence codes: EXP inferred from experiment; IAGP association of genotype and phenotype

An epithelial and subepithelial dystrophy that is characterized by bilateral or unilateral, gray, band-shaped, and feathery opacities that sometimes appeared in whorled patterns and that has material basis in the MCOLN1 gene on Chr. 19.

Genes annotated directly (1):
- MCOLN1 (mucolipin TRP cation channel 1): EXP from CTD; IAGP from OMIM; IAGP from ClinVar PMID:11030752; 2 more

Identifier: DOID:0060450
Synonyms: band-shaped and whorled microcystic corneal epithelial dystrophy; LECD
Parent terms: is a epithelial and subepithelial dystrophy; is a X-linked dominant disease
